# host-mediated perturbation of viral RNA genome replication

Organism: Rattus norvegicus
Source: Gene Ontology annotations
Aspect: biological process
Evidence codes: IEA electronic annotation; ISO sequence orthology

A process in which a host organism alters or subverts viral RNA genome replication.

Genes annotated directly (7):
- Ddx56 (DEAD-box helicase 56): acts upstream of negative effect, ISO
- Fbxl2 (F-box and leucine-rich repeat protein 2): involved in, IEA
- Fmr1 (fragile X messenger ribonucleoprotein 1): involved in, ISO
- Phb1 (prohibitin 1): involved in, IEA; ISO
- Samhd1 (SAM and HD domain containing deoxynucleoside triphosphate triphosphohydrolase 1): involved in, ISO
- Tmem41b (transmembrane protein 41B): involved in, IEA
- Vapb (VAMP associated protein B and C): involved in, ISO

Identifier: GO:0044830
Synonyms: modulation by host of viral RNA genome replication; regulation by host of viral RNA genome replication
Parent terms: is a host-mediated perturbation of viral process
Regulates: regulates viral RNA genome replication
